Compound: PD230154
Species: Homo sapiens
Database: Probes & Drugs

Targets (12):
- ALDH1A1 (aldehyde dehydrogenase 1 family member A1): biochemical pActivity 4.9
- CYP1A2 (cytochrome P450 family 1 subfamily A member 2): biochemical pActivity 6.05
- CYP2C19 (cytochrome P450 family 2 subfamily C member 19): biochemical pActivity 5.3
- CYP2C9 (cytochrome P450 family 2 subfamily C member 9): biochemical pActivity 5.4
- FFP: biochemical pActivity 4.45
- HPGD (15-hydroxyprostaglandin dehydrogenase): biochemical pActivity 4.7
- KMT2A (lysine methyltransferase 2A): biochemical pActivity 4.5
- MEN1 (menin 1): biochemical pActivity 4.5
- NPC1 (NPC intracellular cholesterol transporter 1): biochemical pActivity 5.35
- POLB (DNA polymerase beta): biochemical pActivity 4.6
- RAB9A (RAB9A, member RAS oncogene family): biochemical pActivity 5.4
- RORC (RAR related orphan receptor C): biochemical pActivity 4.45
